# establishment of synaptic specificity at neuromuscular junction

Organism: Drosophila melanogaster
Source: Gene Ontology annotations
Aspect: biological process
Evidence codes: IBA biological aspect of ancestor; IDA direct assay; ISS sequence or structural similarity

The biological process in which a synapse between a motor neuron and a muscle is initially formed.

Genes annotated directly (5):
- cin (cinnamon): involved in, IBA
- DIP-kappa (Dpr-interacting protein kappa): involved in, ISS PMID:30467080
- dpr11 (defective proboscis extension response 11): involved in, IDA PMID:26687361
- DIP-gamma (Dpr-interacting protein gamma): involved in, IDA PMID:26687361
- DIP-lambda (Dpr-interacting protein lambda): involved in, ISS PMID:30467080

Identifier: GO:0007529
Parent terms: is a synapse organization; part of neuromuscular junction development
